Organism: Rattus norvegicus
Source: Gene Ontology annotations
Aspect: biological process
Evidence codes: IBA biological aspect of ancestor; IDA direct assay; IEA electronic annotation; IMP mutant phenotype; ISO sequence orthology; ISS sequence or structural similarity

Genes annotated directly (18):
- Mien1 (migration and invasion enhancer 1): involved in, IBA; IEA; ISO
- Rac1 (Rac family small GTPase 1): involved in, IMP PMID:15788770
- Wasl (WASP like actin nucleation promoting factor): involved in, IDA PMID:20730103
- Arpc2 (actin related protein 2/3 complex, subunit 2): involved in, IMP PMID:18256280
- Nrp1 (neuropilin 1): involved in, IBA; IEA; ISO
- Myo3a (myosin IIIA): acts upstream of or within, ISO | involved in, IBA; IEA
- Gpm6a (glycoprotein m6a): involved in, IDA PMID:21426347
- Myo3b (myosin IIIB): acts upstream of or within, ISO | involved in, IBA; IEA
- Palm (paralemmin): involved in, IBA; ISO
- Dock11 (dedicator of cytokinesis 11): involved in, IBA; ISO
- Prkcq (protein kinase C, theta): involved in, IMP PMID:9353339
- Nsf (N-ethylmaleimide sensitive factor, vesicle fusing ATPase): involved in, IDA PMID:16795052
- Dpysl3 (dihydropyrimidinase-like 3): involved in, IDA PMID:17301178
- Tenm2 (teneurin transmembrane protein 2): involved in, ISS
- Nlgn1 (neuroligin 1): involved in, IDA PMID:12930820
- Actr3 (actin related protein 3): involved in, IMP PMID:18256280
- Dnm3 (dynamin 3): involved in, IDA PMID:17880892
- Zmynd8 (zinc finger, MYND-type containing 8): involved in, IMP PMID:24117785

Genes annotated directly: involved in, ISO (4):
- Ccl21 (C-C motif chemokine ligand 21)
- Fnbp1l (formin binding protein 1-like)
- Pik3r1 (phosphoinositide-3-kinase regulatory subunit 1)
- Rhoq (ras homolog family member Q)

Genes annotated directly: involved in, ISS; ISO (4):
- Cdc42 (cell division cycle 42)
- Fmr1 (fragile X messenger ribonucleoprotein 1)
- Fscn1 (fascin actin-bundling protein 1)
- Ripor2 (RHO family interacting cell polarization regulator 2)

Genes annotated directly: involved in, IEA; ISO (4):
Arap1, Neurl1, Plppr5, Rala

Genes annotated directly: acts upstream of or within, ISO (4):
Tgfbr1 Srf Tgfb3 Espn

GO term: positive regulation of filopodium assembly
Any process that activates or increases the frequency, rate or extent of the assembly of a filopodium, a thin, stiff protrusion extended by the leading edge of a motile cell such as a crawling fibroblast or amoeba, or an axonal growth cone.
Identifier: GO:0051491
Synonyms: positive regulation of filopodia biosynthesis; positive regulation of filopodia formation; positive regulation of filopodium formation; up regulation of filopodium formation; up-regulation of filopodium formation; upregulation of filopodium formation
Parent terms: is a regulation of filopodium assembly; is a positive regulation of plasma membrane bounded cell projection assembly
Regulates: positively regulates filopodium assembly
